Organism: Homo sapiens
Source: Harmonizome dataset DISEASES Text-mining Gene-Disease Association Evidence Scores
Set type: disease
Association: gene-disease associations from automated text-mining of biomedical literature
Measurement: association by text-mining

Genes (7):
- DNPH1 (2'-deoxynucleoside 5'-phosphate N-hydrolase 1)
- MB (myoglobin)
- CD68 (CD68 molecule)
- HBA1 (hemoglobin subunit alpha 1)
- F8 (coagulation factor VIII)
- HBA2 (hemoglobin subunit alpha 2)
- CD34 (CD34 molecule)

Set: mixed liposarcoma
